MAGI3
Homo sapiens, miEAA, miRTarBase mature

microRNAs (59):
hsa-miR-1227-3p hsa-miR-1285-3p hsa-miR-129-5p hsa-miR-1293 hsa-miR-153-5p hsa-miR-1827 hsa-miR-1910-3p hsa-miR-2467-3p hsa-miR-3187-5p hsa-miR-3190-5p hsa-miR-3612 hsa-miR-363-5p hsa-miR-3652 hsa-miR-3675-3p hsa-miR-377-5p hsa-miR-3926 hsa-miR-4252 hsa-miR-4257 hsa-miR-4282 hsa-miR-4430 hsa-miR-4483 hsa-miR-4505 hsa-miR-455-3p hsa-miR-4684-5p hsa-miR-4695-5p
hsa-miR-4786-5p hsa-miR-4793-3p hsa-miR-508-5p hsa-miR-5189-5p hsa-miR-548s hsa-miR-5586-3p hsa-miR-5787 hsa-miR-6086 hsa-miR-612 hsa-miR-633 hsa-miR-647 hsa-miR-6499-3p hsa-miR-650 hsa-miR-6511a-5p hsa-miR-6512-3p hsa-miR-6516-5p hsa-miR-661 hsa-miR-665 hsa-miR-6720-5p hsa-miR-6742-3p hsa-miR-6745 hsa-miR-6756-5p hsa-miR-6766-5p hsa-miR-6771-3p hsa-miR-6776-5p
hsa-miR-6807-5p hsa-miR-6840-3p hsa-miR-6842-3p hsa-miR-6849-3p hsa-miR-6860 hsa-miR-759 hsa-miR-766-3p hsa-miR-769-5p hsa-miR-7703
